Phenotype: Uveal melanoma
Species: Homo sapiens
Database: Human Phenotype Ontology gene annotations
Description: A malignant melanoma originating within the eye. The tumor originates from the melanocytes in the uvea (which comprises the iris, ciliary body, and choroid).
Identifier: HP:0007716
Synonyms: Intraocular melanoma
Parent terms: is a Melanoma; is a Neoplasm of the eye

Genes with this phenotype in their diseases (4):
- MBD4 (methyl-CpG binding domain 4, DNA glycosylase): tumor predisposition syndrome 2 (OMIM:619975, 2/8); melanoma, uveal, susceptibility to, 1 (OMIM:606660)
- STK11 (serine/threonine kinase 11): familial melanoma (OMIM:155600)
- BRAF (B-Raf proto-oncogene, serine/threonine kinase): familial melanoma (OMIM:155600)
- BAP1 (BRCA1 associated deubiquitinase 1): BAP1-related tumor predisposition syndrome (OMIM:614327, 4/23); uveal melanoma (OMIM:606661)
